# chromosome 17q12 deletion syndrome

Organism: Saccharomyces cerevisiae S288C
Source: Alliance of Genome Resources disease annotations
Evidence codes: IEA electronic annotation

A chromosomal deletion syndrome that has material basis in a chromosome 17q12 deletion and that is characterized by renal cystic disease, maturity onset diabetes of the young type 5, cognitive impairment, developmental delay (particularly of speech), autistic traits and autism spectrum disorder.

Associated genes (5):
- ACC1 (acetyl-CoA carboxylase ACC1): implicated via orthology, IEA based on Acc (Dme)
- BFR2 (rRNA-processing protein BFR2): implicated via orthology, IEA based on Aatf (Dme)
- HFA1 (acetyl-CoA carboxylase HFA1): implicated via orthology, IEA based on Acc (Dme)
- MSG5 (tyrosine/serine/threonine protein phosphatase MSG5): implicated via orthology, IEA based on CG15528 (Dme)
- SDP1 (mitogen-activated protein kinase tyrosine protein phosphatase SDP1): implicated via orthology, IEA based on CG15528 (Dme)

Identifier: DOID:0060404
Synonyms: 17q12 microdeletion syndrome
Parent terms: is a autosomal dominant disease; is a chromosomal deletion syndrome
